MP:0010637 sinus bradycardia
Mus musculus, Enrichr library MGI Mammalian Phenotype 2017

Set type: genes associated with a phenotype

Genes (9):
Hcn1, Popdc1, Popdc2, Scn10a, Scn5a, Senp2, Slc30a5, Sp4, Tbx3
